# organophosphate biosynthetic process (GO:0090407)

Organism: Caenorhabditis elegans
Source: WormEnrichr library Coexpression Predicted GO Biological Process 2018
Set type: genes predicted for the term from their co-expression with genes already linked to it

Genes (151):
hxk-1 rtel-1 clh-6 cpna-3 psd-1 mre-11 ints-2 pgs-1 vars-1 met-2 iars-2 catp-6 pitr-1 ufd-3 hyl-1 lpin-1 Y54E10A.11 ric-7 slfl-5 pgap-1 polq-1 pcs-1 gro-1 mtrf-1L gly-13
vps-26 coq-2 eipr-1 marc-6 eif-2A natb-1 erl-1 ipla-1 app-1 skih-2 T09F3.2 sqv-7 hrdl-1 him-3 qns-1 ocrl-1 F25G6.9 usp28 ZK632.4 coq-5 K10C3.5 upp-1 F45G2.9 C17G10.1 ehbp-1
nish-1 T27F6.6 clk-2 cgt-3 odr-8 swah-1 T04A8.7 dhod-1 disl-2 mrps-15 aak-1 F52C12.2 imp-3 szy-4 ran-3 abhd-3.1 uba-1 nfx-1 wrn-1 F44E7.4 zyg-11 pgm-1 rheb-1 rde-1 bath-44
ego-1 oma-2 ppgn-1 mars-1 usip-1 tufm-2 R05D3.12 mogs-1 fbxl-3 vps-35 F26F2.7 erfa-3 cogc-3 tbc-9 F30F8.9 ima-1 phka-1 mlst-8 rrf-3 vps-51 sptl-1 F25B4.7 cogc-6 kars-1 vha-7
figl-1 ctns-1 mtm-1 eat-3 mut-14 pigo-1 cox-15 pms-2 idi-1 D2030.2 C47E12.2 nmrk-1 acl-2 B0041.5 fars-1 ima-2 acl-11 letm-1 K05C4.5 mppb-1 atx-3 vps-16 F52C6.3 vps-54 fzo-1
cyp-33C7 sart-3 ikke-1 gop-1 rpn-5 hmgr-1 scrm-1 rml-1 ddl-3 cogc-5 C23G10.7 spn-4 C04G6.4 vacl-14 fdps-1 dis-3 gmps-1 trpp-8 algn-8 ddb-1 iars-1 mboa-2 ggtb-1 T05H10.1 ZK973.1
cps-6
